Organism: Homo sapiens
Source: Probes & Drugs

Targets (4):
- CAWG_05553: cellular pActivity 5.89
- RAD52 (RAD52 DNA repair protein): biochemical pActivity 4.81
- RORC (RAR related orphan receptor C): biochemical pActivity 4.65
- AMPC: biochemical pActivity 5.1

Compound: PD120637
